# 19276370-SuppTable1

Organism: Homo sapiens
Source: Harmonizome dataset GeneSigDB Published Gene Signatures
Set type: PubMedID
Association: gene-PubMedID associations by PubMedID of publication reporting gene signature
Measurement: association by data aggregation

Genes (52):
- ACADM (acyl-CoA dehydrogenase medium chain)
- CBX5 (chromobox 5)
- OBSL1 (obscurin like cytoskeletal adaptor 1)
- NPTN (neuroplastin)
- WIF1 (Wnt inhibitory factor 1)
- SAT1 (spermidine/spermine N1-acetyltransferase 1)
- CLINT1 (clathrin interactor 1)
- SF1 (splicing factor 1)
- AGBL2 (AGBL carboxypeptidase 2)
- CNIH1 (cornichon family member 1)
- HMGB1 (high mobility group box 1)
- APLP2 (amyloid beta precursor like protein 2)
- TRA2A (transformer 2 alpha homolog)
- HNRNPH2 (heterogeneous nuclear ribonucleoprotein H2)
- ME2 (malic enzyme 2)
- FXR1 (FMR1 autosomal homolog 1)
- AJAP1 (adherens junctions associated protein 1)
- ZNF106 (zinc finger protein 106)
- TMEM47 (transmembrane protein 47)
- SH3BGRL (SH3 domain binding glutamate rich protein like)
- ADGB (androglobin)
- ABHD2 (abhydrolase domain containing 2, acylglycerol lipase)
- SFPQ (splicing factor proline and glutamine rich)
- DUSP1 (dual specificity phosphatase 1)
- CNTNAP2 (contactin associated protein 2)
- TWIST1 (twist family bHLH transcription factor 1)
- ANP32B (acidic nuclear phosphoprotein 32 family member B)
- SLC30A1 (solute carrier family 30 member 1)
- KL (klotho)
- BCLAF1 (BCL2 associated transcription factor 1)
- CACNA1A (calcium voltage-gated channel subunit alpha1 A)
- TCTN2 (tectonic family member 2)
- TIMP3 (TIMP metallopeptidase inhibitor 3)
- CALD1 (caldesmon 1)
- TRPM3 (transient receptor potential cation channel subfamily M member 3)
- AASDHPPT (aminoadipate-semialdehyde dehydrogenase-phosphopantetheinyl transferase)
- CDC14B (cell division cycle 14B)
- GABARAPL2 (GABA type A receptor associated protein like 2)
- PAM (peptidylglycine alpha-amidating monooxygenase)
- PLEKHB2 (pleckstrin homology domain containing B2)
- NKTR (natural killer cell triggering receptor)
- ACTG1 (actin gamma 1)
- GET1 (guided entry of tail-anchored proteins factor 1)
- SRSF11 (serine and arginine rich splicing factor 11)
- MICU2 (mitochondrial calcium uptake 2)
- SLC5A3 (solute carrier family 5 member 3)
- SEC62 (SEC62 preprotein translocation factor)
- SPARCL1 (SPARC like 1)
- LMBRD1 (LMBR1 domain containing 1)
- ITGB1 (integrin subunit beta 1)
- IL6ST (interleukin 6 cytokine family signal transducer)
- TAC1 (tachykinin precursor 1)

Study: PMID:19276370
Link: http://genesigdb.org/genesigdb/signaturedetail.jsp?signatureId=19276370-SuppTable1
